Organism: Homo sapiens
Source: Harmonizome dataset HMDB Metabolites of Enzymes
Set type: metabolite
Association: protein-metabolite associations by manual literature curation
Measurement: association by literature curation

Genes (34):
- DGAT2 (diacylglycerol O-acyltransferase 2)
- PNLIPRP2 (pancreatic lipase related protein 2 (gene/pseudogene))
- SLC27A1 (solute carrier family 27 member 1)
- LIPG (lipase G, endothelial type)
- LIPF (lipase F, gastric type)
- LIPC (lipase C, hepatic type)
- PNLIPRP1 (pancreatic lipase related protein 1)
- APOA4 (apolipoprotein A4)
- APOE (apolipoprotein E)
- MOGAT2 (monoacylglycerol O-acyltransferase 2)
- APOA5 (apolipoprotein A5)
- MOGAT1 (monoacylglycerol O-acyltransferase 1)
- PLB1 (phospholipase B1)
- CEL (carboxyl ester lipase)
- PNPLA4 (patatin like domain 4, phospholipase and triacylglycerol lipase)
- LPL (lipoprotein lipase)
- CPT1B (carnitine palmitoyltransferase 1B)
- CPT2 (carnitine palmitoyltransferase 2)
- CETP (cholesteryl ester transfer protein)
- MGLL (monoglyceride lipase)
- PNLIP (pancreatic lipase)
- APOC3 (apolipoprotein C3)
- MTTP (microsomal triglyceride transfer protein)
- APOA1 (apolipoprotein A1)
- DGAT1 (diacylglycerol O-acyltransferase 1)
- LIPE (lipase E, hormone sensitive type)
- CPT1A (carnitine palmitoyltransferase 1A)
- P4HB (prolyl 4-hydroxylase subunit beta)
- CD36 (CD36 molecule (CD36 blood group))
- LIPA (lipase A, lysosomal acid type)
- MOGAT3 (monoacylglycerol O-acyltransferase 3)
- CES1 (carboxylesterase 1)
- APOB (apolipoprotein B)
- PNPLA3 (patatin like domain 3, 1-acylglycerol-3-phosphate O-acyltransferase)

Gene set: TG(18:4(6Z,9Z,12Z,15Z)/20:5(5Z,8Z,11Z,14Z,17Z)/20:4(8Z,11Z,14Z,17Z))
Link: http://www.hmdb.ca/metabolites/HMDB55514
